Organism: Homo sapiens
Source: Enrichr library Rummagene kinases
Set type: gene sets mined from supplementary tables of open-access papers
Resource: https://rummagene.com/

Genes (50):
- ADRM1 (ADRM1 26S proteasome ubiquitin receptor)
- ARID1A (AT-rich interaction domain 1A)
- AXIN2 (axin 2)
- BRD9 (bromodomain containing 9)
- CASC3 (CASC3 exon junction complex subunit)
- CHD8 (chromodomain helicase DNA binding protein 8)
- CNOT2 (CCR4-NOT transcription complex subunit 2)
- CNOT3 (CCR4-NOT transcription complex subunit 3)
- CREBBP (CREB binding lysine acetyltransferase)
- CSDE1 (cold shock domain containing E1)
- CTNNB1 (catenin beta 1)
- DDX6 (DEAD-box helicase 6)
- DEPDC5 (DEP domain containing 5, GATOR1 subcomplex subunit)
- DOT1L (DOT1 like histone lysine methyltransferase)
- EMSY (EMSY transcriptional repressor, BRCA2 interacting)
- FAM199X (family with sequence similarity 199, X-linked)
- HNRNPD (heterogeneous nuclear ribonucleoprotein D)
- HUWE1 (HECT, UBA and WWE domain containing E3 ubiquitin protein ligase 1)
- ILF3 (interleukin enhancer binding factor 3)
- KCTD5 (potassium channel tetramerization domain containing 5)
- LRP6 (LDL receptor related protein 6)
- MECOM (MDS1 and EVI1 complex locus)
- MSI1 (musashi RNA binding protein 1)
- MSI2 (musashi RNA binding protein 2)
- NSD1 (nuclear receptor binding SET domain protein 1)
- PBRM1 (polybromo 1)
- PHF12 (PHD finger protein 12)
- PRKN (parkin RBR E3 ubiquitin protein ligase)
- RAD54L2 (RAD54 like 2)
- RLIM (ring finger protein, LIM domain interacting)
- RPRD2 (regulation of nuclear pre-mRNA domain containing 2)
- SERBP1 (SERPINE1 mRNA binding protein 1)
- SETD1B (SET domain containing 1B, histone lysine methyltransferase)
- SMARCC1 (SWI/SNF related BAF chromatin remodeling complex subunit C1)
- SMARCE1 (SWI/SNF related BAF chromatin remodeling complex subunit E1)
- SMG1 (SMG1 nonsense mediated mRNA decay associated PI3K related kinase)
- SMG8 (SMG8 nonsense mediated mRNA decay factor)
- SMG9 (SMG9 nonsense mediated mRNA decay factor)
- STRAP (serine/threonine kinase receptor associated protein)
- TFAP4 (transcription factor AP-4)
- TRIP12 (thyroid hormone receptor interactor 12)
- TRPS1 (transcriptional repressor GATA binding 1)
- TSC1 (TSC complex subunit 1)
- UBE2L3 (ubiquitin conjugating enzyme E2 L3)
- UBE2L5 (ubiquitin conjugating enzyme E2 L5)
- XPO6 (exportin 6)
- YBX1 (Y-box binding protein 1)
- ZCCHC14 (zinc finger CCHC-type containing 14)
- ZNF236 (zinc finger protein 236)
- ZNF280C (zinc finger protein 280C)

Gene list: PMC5257257-elife-21459-supp3.xlsx-WNT APC Suppr CSNK1A1 suppr-Screen CSNK1A1
Study: PMC5257257
